fructose binding
Homo sapiens, Harmonizome dataset GO Molecular Function Annotations 2025

Interacting selectively and non-covalently with the D- or L-enantiomer of fructose, the ketohexose arabino-hex-2-ulose. (Gene Ontology, GO_0070061)

Link: http://amigo.geneontology.org/amigo/term/GO:0070061
Set type: molecular function
Association: gene-molecular function associations from curated gene annotations
Measurement: association by literature curation

Genes (7):
ALDOB, CLEC4G, KHK, LOC112694756, PFKL, PFKM, SLC2A5
